# PD083804

Organism: Homo sapiens
Source: Probes & Drugs

Targets (5):
- FLT3 (fms related receptor tyrosine kinase 3): biochemical pActivity 5.82
- NEK6 (NIMA related kinase 6): biochemical pActivity 5.78
- PLK1 (polo like kinase 1): biochemical pActivity 8.52
- PLK2 (polo like kinase 2): biochemical pActivity 5.45
- PLK3 (polo like kinase 3): biochemical pActivity 5.84
